# GO0004536 deoxyribonuclease activity

Organism: Homo sapiens
Source: miEAA, miRWalk GO mature

microRNAs (10):
- hsa-miR-296-3p
- hsa-let-7b-5p
- hsa-miR-421
- hsa-miR-124-3p
- hsa-miR-339-5p
- hsa-miR-196a-5p
- hsa-miR-505-3p
- hsa-miR-335-5p
- hsa-miR-145-5p
- hsa-miR-484
